Organism: Bos taurus
Source: Gene Ontology annotations
Aspect: cellular component
Evidence codes: ISS sequence or structural similarity

Genes annotated directly (1):
- SERPINA5 (serpin family A member 5): part of, ISS

GO term: protein C inhibitor-coagulation factor XI complex
A heterodimeric protein complex that contains protein C inhibitor (SERPINA5) and coagulation factor XI (F11); formation of the complex inhibits the serine protease activity of coagulation factor XI.
Identifier: GO:0097183
Synonyms: PCI-coagulation factor XI complex; plasma serine protease inhibitor-coagulation factor XI complex; protein C inhibitor-F11 complex; serpin A5-coagulation factor XI complex; SERPINA5-coagulation factor XI complex
Parent terms: is a serine protease inhibitor complex
